Organism: Gallus gallus
Source: Gene Ontology annotations
Aspect: molecular function
Evidence codes: IBA biological aspect of ancestor; IEA electronic annotation; ISS sequence or structural similarity

Genes annotated directly (6):
- ST3GAL1: enables, IEA; ISS; IBA
- ST3GAL2: enables, IEA; IBA
- ST3GAL3: enables, IEA
- ST3GAL4: enables, IEA; IBA
- ST3GAL8: enables, IBA
- ST3GAL9: enables, IBA

GO term: beta-galactoside (CMP) alpha-2,3-sialyltransferase activity
Catalysis of the reaction: CMP-N-acetylneuraminate + beta-D-galactosyl-(1->3)-N-acetyl-alpha-D-galactosaminyl-R = CMP + alpha-N-acetylneuraminyl-(2->3)-beta-D-galactosyl-(1->3)-N-acetyl-alpha-D-galactosaminyl-R.
Identifier: GO:0003836
Parent terms: is a sialyltransferase activity
